Organism: Macaca mulatta
Source: Gene Ontology annotations
Aspect: biological process
Evidence codes: IEA electronic annotation

Genes annotated directly: involved in, IEA (9):
NEK7, KCNJ10, DLG2, CYP11B2, CRHBP, CYP11B1, STK39, CACNA1H, DLG4

GO term: cellular response to potassium ion
Any process that results in a change in state or activity of a cell (in terms of movement, secretion, enzyme production, gene expression, etc.) as a result of a potassium ion stimulus.
Identifier: GO:0035865
Synonyms: cellular response to K+ ion; cellular response to potassium
Parent terms: is a response to potassium ion; is a cellular response to metal ion
